Gene list: MORF4L2-AS1
Species: Homo sapiens
Database: Enrichr library lncHUB lncRNA Co-Expression
Set type: genes whose expression correlates most with the named gene across public RNA-seq samples
Resource: https://amp.pharm.mssm.edu/lnchub/

Genes (100):
- ANKRA2 (ankyrin repeat family A member 2)
- APOOL (apolipoprotein O like)
- ARB2A (ARB2 cotranscriptional regulator A)
- ARMCX4 (armadillo repeat containing X-linked 4)
- BBS2 (Bardet-Biedl syndrome 2)
- C21orf140 (chromosome 21 open reading frame 140)
- C5orf24 (chromosome 5 open reading frame 24)
- CARF (calcium responsive transcription factor)
- CCDC121 (coiled-coil domain containing 121)
- CDC14C (cell division cycle 14C)
- CDKL3 (cyclin dependent kinase like 3)
- CHIC1 (cysteine rich hydrophobic domain 1)
- CHM (CHM Rab escort protein)
- CPEB4 (cytoplasmic polyadenylation element binding protein 4)
- CRBN (cereblon)
- CREBRF (CREB3 regulatory factor)
- CRYZL1 (crystallin zeta like 1)
- DCTN4 (dynactin subunit 4)
- DET1 (DET1 partner of COP1 E3 ubiquitin ligase)
- DIS3L (DIS3 like exosome 3'-5' exoribonuclease)
- DMAC2L (distal membrane arm assembly component 2 like)
- DNAJC24 (DnaJ heat shock protein family (Hsp40) member C24)
- DNAJC27 (DnaJ heat shock protein family (Hsp40) member C27)
- EID1 (EP300 interacting inhibitor of differentiation 1)
- EPM2AIP1 (EPM2A interacting protein 1)
- EZH1 (enhancer of zeste 1 polycomb repressive complex 2 subunit)
- FAM199X (family with sequence similarity 199, X-linked)
- FAN1 (FANCD2 and FANCI associated nuclease 1)
- FBXL17 (F-box and leucine rich repeat protein 17)
- FBXW11 (F-box and WD repeat domain containing 11)
- FKTN (fukutin)
- FNIP1 (folliculin interacting protein 1)
- GIN1 (gypsy retrotransposon integrase 1)
- GNPDA2 (glucosamine-6-phosphate deaminase 2)
- GPRASP2 (G protein-coupled receptor associated sorting protein 2)
- HCFC2 (host cell factor C2)
- HDHD2 (haloacid dehalogenase like hydrolase domain containing 2)
- HDX (highly divergent homeobox)
- HEMK2 (HemK methyltransferase 2, ETF1 glutamine and histone H4 lysine)
- IGIP (IgA inducing protein)
- IKZF5 (IKAROS family zinc finger 5)
- ING3 (inhibitor of growth family member 3)
- KDM3B (lysine demethylase 3B)
- KIAA1143 (KIAA1143)
- KLHDC1 (kelch domain containing 1)
- LOC102723451 (family with sequence similarity 243 member B)
- LYRM7 (LYR motif containing 7)
- MATR3 (matrin 3)
- MBLAC2 (metallo-beta-lactamase domain containing 2)
- MECP2 (methyl-CpG binding protein 2)
- MICU3 (mitochondrial calcium uptake 3)
- MOSMO (modulator of smoothened)
- NDFIP1 (Nedd4 family interacting protein 1)
- OSGEPL1 (O-sialoglycoprotein endopeptidase like 1)
- PABPC5 (poly(A) binding protein cytoplasmic 5)
- PEX12 (peroxisomal biogenesis factor 12)
- PJA2 (praja ring finger ubiquitin ligase 2)
- PKD2L2 (polycystin 2 like 2, transient receptor potential cation channel)
- POLK (DNA polymerase kappa)
- PPP1R3E (protein phosphatase 1 regulatory subunit 3E)
- PTCD2 (pentatricopeptide repeat domain 2)
- PURA (purine rich element binding protein A)
- RAPGEF2 (Rap guanine nucleotide exchange factor 2)
- RRAGB (Ras related GTP binding B)
- RUFY2 (RUN and FYVE domain containing 2)
- SAP30L (SAP30 like)
- SBF2 (SET binding factor 2)
- SCAPER (S-phase cyclin A associated protein in the ER)
- SERINC1 (serine incorporator 1)
- SERINC4 (serine incorporator 4)
- SLC25A46 (solute carrier family 25 member 46)
- SLC35A5 (solute carrier family 35 member A5)
- SOS2 (SOS Ras/Rho guanine nucleotide exchange factor 2)
- TAPT1 (transmembrane anterior posterior transformation 1)
- TBC1D5 (TBC1 domain family member 5)
- TCEAL1 (transcription elongation factor A like 1)
- THAP9 (THAP domain containing 9)
- TOR1AIP1 (torsin 1A interacting protein 1)
- TRIM23 (tripartite motif containing 23)
- TTBK2 (tau tubulin kinase 2)
- TTC33 (tetratricopeptide repeat domain 33)
- USP30 (ubiquitin specific peptidase 30)
- USP51 (ubiquitin specific peptidase 51)
- ZBED8 (zinc finger BED-type containing 8)
- ZBTB26 (zinc finger and BTB domain containing 26)
- ZC3H6 (zinc finger CCCH-type containing 6)
- ZDHHC17 (zDHHC palmitoyltransferase 17)
- ZFP2 (ZFP2 zinc finger protein)
- ZMAT1 (zinc finger matrin-type 1)
- ZNF132 (zinc finger protein 132)
- ZNF181 (zinc finger protein 181)
- ZNF25 (zinc finger protein 25)
- ZNF429 (zinc finger protein 429)
- ZNF441 (zinc finger protein 441)
- ZNF501 (zinc finger protein 501)
- ZNF510 (zinc finger protein 510)
- ZNF555 (zinc finger protein 555)
- ZNF559-ZNF177 (ZNF559-ZNF177 readthrough)
- ZSCAN26 (zinc finger and SCAN domain containing 26)
- ZXDA (zinc finger X-linked duplicated A)
